# phytol metabolic process

Organism: Sus scrofa
Source: Gene Ontology annotations
Aspect: biological process
Evidence codes: IBA biological aspect of ancestor; IEA electronic annotation

The chemical reactions and pathways involving phytol, (2E,7R,11R)-3,7,11,15-tetramethylhexadec-2-en-1-ol.

Genes annotated directly (2):
- ALDH3A2 (aldehyde dehydrogenase 3 family member A2): involved in, IEA
- PECR (peroxisomal trans-2-enoyl-CoA reductase): involved in, IBA; IEA

Identifier: GO:0033306
Synonyms: phytol metabolism
Parent terms: is a diterpenoid metabolic process; is a primary alcohol metabolic process; is a fatty alcohol metabolic process
